Organism: Homo sapiens
Source: ChEA3 tissue library, liver
Content: genes co-expressed with the factor in samples of this tissue

Co-expressed genes (300):
AC017028.1, AC013410.1, CTD-2535L24.2, VDAC1P13, AC012066.1, PHB1P6, RP11-546M4.1, RP11-107C10.1, TAS2R39, RPL23AP29, ALDH7A1P2, IFNWP15, TPT1P8, PPATP1, MTHFD2P6, RP11-759A9.2, RPS20P1, RP11-50B3.1, GTF3AP5, AC073150.6, AC009303.3, DDX3P2, CCT7P2, RP11-263I1.1, AC007386.3,
RPL23AP35, THAP12P4, RP11-109M19.4, NIP7P2, RP4-669B10.6, CTA-313A17.2, MTCO1P30, OR1L6, RP11-174O3.4, SPCS2P3, CTC-559E9.9, RP11-241F15.5, AC018442.1, RP11-731D1.3, RP11-520B13.8, AC138645.2, OR5AW1P, RP11-159H10.1, AC006960.5, CTAGE12P, NT5C1B-RDH14, UGT1A12P, HYDIN2, RP11-393N21.1, SPDYE4,
AC007041.2, RP11-109L13.5, SETP21, OR2AE1, RIMKLBP1, RPL6P2, CTBP2P7, HMGN1P12, PPP2R2DP1, AC009948.7, MTCO1P1, CTC-471F3.5, PARD3B, MTCO1P31, HMGN1P28, RP11-844P9.4, RPS6P22, ENPP7P14, BNIP3P27, RPL5P16, PMFBP1, RP3-400B16.2, RSPH6A, RP5-972B16.2, AC017079.3,
AC073109.2, RP11-374M1.10, TPM3P7, RP11-142I2.1, RPS3P7, RPL7P14, RPL23AP90, AC004945.1, RP13-254B10.1, ZNF705D, AC104058.1, RP11-614F17.1, RP11-525G12.1, CICP22, HMGA1P8, RP11-290L7.3, RP11-74E24.2, RPL12P10, YBX1P8, GPRC5D, SDHDP2, PTMAP1, AC006355.3, CTC-398G3.6, SPATA31D5P,
RP1-96H9.5, ERICH3, POLHP1, TMEM252, SEPTIN10P1, RBM33, AC003006.7, RPL5P14, GAPDHP47, RPL5P7, RP11-792A8.1, COX5BP3, MORF4L1P5, PEG3, AC109829.1, SRP68P1, RPL35P3, CTB-79E8.3, RP4-733B9.1, ATP5MC1P3, RP11-501C14.7, NANOGP4, AC018892.9, IFNNP, AC013410.2,
PSMC1P9, GTF2IP14, RP11-674I16.1, RP11-666O2.5, RP11-307E17.9, ZSCAN5B, KATNBL1P6, NPM1P40, RP11-995C19.2, RP11-798G7.4, SPATA31H1, MKRN5P, GJA1P1, AC005488.11, RP11-645C24.6, VTI1BP2, CLDN24, EIF4HP1, MTRNR2L7, KCTD9P5, C3orf22, RP11-433P17.1, BAZ2B, AC004854.5, MTND6P15,
ENPP7P12, AC008069.2, RP11-346C16.2, NKX2-5, LL0XNC01-39B3.1, GS1-124K5.9, PRAMEF19, CNN2P6, EEF1A1P5, OR2A2, RP11-30B1.1, RP11-12A20.10, FIGN, RP4-595K12.2, RP11-144C15.1, SEPTIN14P8, VN1R80P, CTD-2138O14.1, RP5-1147A1.1, RP11-443F16.1, OR52D1, RELN, FAM194C, GCSHP4, NKD1,
DGAT2L7P, RP11-298C3.2, RP11-777B9.5, TUBB4BP2, CTD-3199J23.6, CTC-563A5.4, AC009961.5, RBM22P4, RP11-374M1.11, AC004980.10, CTD-2027I19.2, CCDC172, CTD-2007H13.1, CTD-2553L13.7, CEP170P1, HMGB1P16, RP11-1319K7.1, RP11-195E2.2, RPS3AP29, PRELID2P1, SERPINI2, SETP12, ANKRD18CP, SMARCE1P6, CTD-2060C23.1,
SMARCE1P1, AC064836.3, ZIM2, RP11-102M11.1, DYNLT3P2, PDCL3P5, RP11-144C15.2, HNRNPA1P16, SETD1A, RP11-476C8.2, AC019097.7, NFAT5, AC004076.9, RP11-1084J3.3, XXYAC-YM21GA2.1, AC009977.1, ZNF142, RIBC1, UTRN, RP11-379K17.9, RPL21P28, RP11-153M7.1, RP11-235E17.2, GOLGA2P9, CATSPERT,
AC127070.1, AC093850.1, CTB-54O9.9, GS1-124K5.2, VPS54, ATP6V0E1P1, SIAE, RPL23AP32, ANKRD11, HYDIN, NCAPGP1, MAP4K4, RP11-47I22.4, MCCD1P1, ROCK2, KCNV2, RP5-1147A1.2, ARL13A, SNX18P1Y, RP11-83A24.1, UGT1A13P, CTD-2015B23.2, AC091633.2, RP11-50D9.4, C4orf17,
TSGA10, RP11-265B8.5, AC016831.6, SKINT1L, OR7E128P, POM121, RP11-198M15.1, SNX29P1, RP11-46A10.6, SRGAP2D, CREBBP, OR2S1P, HNRNPA1P53, XXBAC-BPG32J3.22, EP400, AC090945.1, R3HDM1, BTF3L4P1, TTC23L, TNRC18, AC073063.10, IRS1, CRHR2, POLR1A, RP11-174N3.4,
GPS2P1, NPM1P13, SFSWAP, ZNF781, RP11-864G5.1, AC068134.10, RP11-22B23.1, TTLL4, SMARCA4, RP11-536C10.3, FXNP2, RP11-329J18.4, ATP5PDP2, PFN4, ARF1P2, HDAC4, SRCAP, AC008065.1, PGM5P2, TNRC18P3, GUSBP9, SRRT, AC006011.4, ZNF507, MTND6P19

Transcription factor: OVOL3 (ovo like zinc finger 3)
